receptor serine/threonine kinase binding (GO:0033612)
Mus musculus, miEAA, GO Annotations indirect mature

microRNAs (40):
mmu-miR-466m-5p, mmu-miR-3079-5p, mmu-miR-466d-5p, mmu-miR-466h-3p, mmu-miR-466n-5p, mmu-miR-3089-5p, mmu-miR-339-5p, mmu-miR-181a-5p, mmu-miR-669m-5p, mmu-miR-340-5p, mmu-miR-466l-5p, mmu-miR-17-5p, mmu-miR-30c-5p, mmu-miR-425-5p, mmu-miR-10b-5p, mmu-miR-3082-5p, mmu-miR-10a-5p, mmu-miR-298-5p, mmu-miR-30a-5p, mmu-miR-706, mmu-miR-134-5p, mmu-miR-665-3p, mmu-miR-155-5p, mmu-miR-297a-5p, mmu-miR-7b-5p,
mmu-miR-1199-5p, mmu-miR-1195, mmu-miR-19b-3p, mmu-miR-149-5p, mmu-miR-5135, mmu-miR-124-3p, mmu-miR-709, mmu-miR-466k, mmu-miR-466i-5p, mmu-miR-3075-5p, mmu-miR-876-5p, mmu-miR-301b-3p, mmu-miR-203-3p, mmu-miR-466j, mmu-miR-466h-5p
